Organism: Homo sapiens
Source: Enrichr library Rummagene signatures
Set type: gene sets mined from supplementary tables of open-access papers
Resource: https://rummagene.com/

Labelled down (67):
ACLY, ACSL3, ADD3, ALDOA, ATP2A2, ATP6V1D, AURKA, BTG2, BUB1, CCNG1, CD9, CDC25A, CDKN1A, CTSC, CXCR4, DHCR24, DHCR7, DHFR, DHFR2, EBP, ELOVL5, ERO1A, FADS1, FADS2, FDXR,
FGL2, G6PD, GAPDH, GBE1, GGA2, GLA, GPI, GSK3B, GSR, GTF2H1, IFRD1, IMMT, INSIG1, ITGB2, MCM2, MCM4, NFIL3, NHERF1, NMT1, NUFIP1, NUP205, PFKL, PHGDH, PLK1, PSMC6,
PSPH, RDH11, RPA1, RRM2, SERPINH1, SHMT2, SKAP2, SLC1A5, SLC6A6, SQSTM1, STARD4, TM7SF2, TMEM97, TPI1, TUBG1, UFM1, VLDLR

Gene list: PMC5364060-NIHMS808256-supplement-supp table1.xlsx-LG1 Pathways Down - Genes-MTORC1 Signaling
Study: PMC5364060
